GNF-PF-3501
Homo sapiens, DGIdb

Targets (6):
- POLB (DNA polymerase beta): DTC
- SMN2 (survival of motor neuron 2, centromeric): DTC
- RAB9A (RAB9A, member RAS oncogene family): DTC
- SMN1 (survival of motor neuron 1, telomeric): DTC
- ATAD5 (ATPase family AAA domain containing 5): DTC
- BRCA1 (BRCA1 DNA repair associated): DTC
